# 6a,12a-Dihydroxylithocholic acid

Organism: Homo sapiens
Source: Harmonizome dataset HMDB Metabolites of Enzymes
Set type: metabolite
Association: protein-metabolite associations by manual literature curation
Measurement: association by literature curation

Genes (9):
- SLC10A2 (solute carrier family 10 member 2)
- SLCO1A2 (solute carrier organic anion transporter family member 1A2)
- SLCO1B1 (solute carrier organic anion transporter family member 1B1)
- ABCC3 (ATP binding cassette subfamily C member 3)
- SLCO1B3 (solute carrier organic anion transporter family member 1B3)
- FABP6 (fatty acid binding protein 6)
- SLC10A1 (solute carrier family 10 member 1)
- SLCO4A1 (solute carrier organic anion transporter family member 4A1)
- ABCB11 (ATP binding cassette subfamily B member 11)

Link: http://www.hmdb.ca/metabolites/HMDB00527
